Organism: Homo sapiens
Source: Probes & Drugs

Targets (4):
- MC4R (melanocortin 4 receptor): cellular pActivity 8.97
- MC3R (melanocortin 3 receptor): cellular pActivity 7.0
- MC1R (melanocortin 1 receptor): cellular pActivity 7.39
- MC5R (melanocortin 5 receptor): cellular pActivity 8.59

Compound: Ac-His-DPhe(pBr)-Arg-Trp-NH2
